Organism: Mus musculus
Source: Alliance of Genome Resources curated wild-type expression
Aspect: anatomical structure

Genes expressed here (1):
- Bmp2 (bone morphogenetic protein 2): (TS21, RNA in situ) PMID:8651889

Further genes annotated to more specific terms (37):
Agrn, Becn1, Col18a1, Col4a1, Col4a2, Col4a5, Col4a6, Eda, Egfl6, Fras1, Frem1, Hspg2, Lama2, Lama3, Lama5, Lamb1, Lamb2, Lamb3, Lamc1, Lamc2, Lamc3, Nid1, Nid2, Npnt, Ntn1,
Ntn4, Papln, Perp, Pitx2, Rell2, Smoc1, Smoc2, Sox2, Tjp1, Tjp2, Vwa1, Vwc2

Structure: lower jaw tooth dental lamina
Identifier: EMAPA:32877
Parent terms: is a dental lamina; part of lower jaw tooth epithelium
Child terms with annotated genes: lower jaw incisor dental lamina (1); lower jaw molar dental lamina (36)
